# N-glycan processing

Organism: Xenopus tropicalis
Source: Gene Ontology annotations
Aspect: biological process
Evidence codes: IBA biological aspect of ancestor; IEA electronic annotation; ISS sequence or structural similarity

The conversion of N-linked glycan (N = nitrogen) structures from the initially transferred oligosaccharide to a mature form, by the actions of glycosidases and glycosyltransferases. The early processing steps are conserved and play roles in glycoprotein folding and trafficking.

Genes annotated directly (4):
- ganab (glucosidase II alpha subunit): acts upstream of or within, IEA | involved in, IBA
- mgat4a (alpha-1,3-mannosyl-glycoprotein 4-beta-N-acetylglucosaminyltransferase A): acts upstream of or within, ISS
- pofut4 (protein O-fucosyltransferase 4): acts upstream of or within, IEA
- pofut3 (protein O-fucosyltransferase 3): acts upstream of or within, IEA

Genes annotated directly: involved in, IBA (11):
st8sia3 man2a1 st8sia5 st8sia6 st8sia2 engase man2a2 st8sia1 ganc prkcsh st8sia4

Further genes annotated to more specific terms (1):
- gnptab (N-acetylglucosamine-1-phosphate transferase subunits alpha and beta)

Identifier: GO:0006491
Synonyms: N-linked glycoprotein maturation
Parent terms: is a glycoprotein biosynthetic process; part of protein N-linked glycosylation
Child terms with annotated genes: N-glycan processing to lysosome (1)
